microRNA set: Viral carcinogenesis
Species: Mus musculus
Database: miEAA, miRPathDB KEGG mature

microRNAs (28):
mmu-miR-126a-5p, mmu-miR-3475-3p, mmu-miR-302a-3p, mmu-miR-181d-5p, mmu-miR-1960, mmu-miR-181b-5p, mmu-miR-148b-3p, mmu-miR-712-5p, mmu-miR-493-3p, mmu-miR-3106-5p, mmu-miR-302b-3p, mmu-miR-181c-5p, mmu-miR-294-3p, mmu-miR-302d-3p, mmu-miR-3471, mmu-miR-1194, mmu-miR-3058-5p, mmu-miR-1224-5p, mmu-miR-378a-3p, mmu-miR-148a-3p, mmu-miR-152-3p, mmu-miR-5114, mmu-miR-509-5p, mmu-miR-5133, mmu-miR-3077-3p,
mmu-miR-295-3p, mmu-miR-291a-3p, mmu-miR-122-5p
